Gene list: toxic myocarditis
Species: Homo sapiens
Database: Harmonizome dataset DISEASES Text-mining Gene-Disease Association Evidence Scores
Set type: disease
Association: gene-disease associations from automated text-mining of biomedical literature
Measurement: association by text-mining

Genes (11):
ATP11A, PIK3C2A, TNNI3, CXCL8, NPPB, NPY, NOS3, GOT1, JUN, GOT2, VEGFA
